GO term: D2 dopamine receptor binding
Species: Gallus gallus
Database: Gene Ontology annotations
Description: Binding to a D2 dopamine receptor.
Identifier: GO:0031749
Parent terms: is a dopamine receptor binding
Aspect: molecular function
Evidence codes: IBA biological aspect of ancestor; IEA electronic annotation

Genes annotated directly (2):
- CLIC6 (chloride intracellular channel 6): enables, IBA
- GNAI1 (G protein subunit alpha i1): enables, IEA
